Gene list: PMC6208860-12035 2018 1036 MOESM1 ESM.docx-1-UP-regulated AD-genes 6
Species: Homo sapiens
Database: Enrichr library Rummagene signatures
Study: PMC6208860
Set type: gene sets mined from supplementary tables of open-access papers
Resource: https://rummagene.com/

Labelled up (87):
ENTR1, RASL12, RASSF1, RBBP6, RBCK1, RBM14, RBM14-RBM4, RBM15B, RBM4, RBM47, RBM48, RBM6, RCC1, REEP4, RELA, RERE, REXO4, RFTN2, RFX2, RFX4, RGCC, RGL2, RGS3, RHBDF1, RHOC,
RHOJ, RIC8B, RIN2, RNASE2, RNASE3, RNF152, RNPEPL1, RP2, RPN2, RPS6KA5, RPS6KB1, RRP1, RSAD1, RUFY1, RUNX1, RUNX3, RXRA, S100A10, S100A4, SALL1, SAMD1, SAMD11, SASH1, SCIN, SCRIB,
SEC11A, SEC61A1, SELENOO, SEMA3F, SERBP1, SERF2, SERPINA1, SERPINB6, SERPINF2, SERPINH1, SERTAD1, SH3TC1, SIPA1, SIRT1, SIRT7, SIX5, SLC12A4, SLC12A7, SLC12A9, SLC13A4, SLC15A3, SLC18B1, SLC1A3, SLC1A5, SLC22A23,
SLC22A6, SLC25A1, SLC26A1, SLC38A2, SLC39A1, SLC39A11, SLC39A12, SLC3A2, SLC43A3, SLC52A3, SLC5A3, SLC6A12
